Organism: Homo sapiens
Source: DisGeNET, all sources
Class: Finding

Score 0.3 or more (1):
- LHX4 (LIM homeobox 4)

Score 0.1 to 0.3 (17):
- FGFR1 (fibroblast growth factor receptor 1)
- GLI2 (GLI family zinc finger 2)
- NONO (non-POU domain containing octamer binding)
- SIX6 (SIX homeobox 6)
- OTX2 (orthodenticle homeobox 2)
- POU1F1 (POU class 1 homeobox 1)
- PROP1 (PROP paired-like homeobox 1)
- SOX2 (SRY-box transcription factor 2)
- SOX3 (SRY-box transcription factor 3)
- TBX3 (T-box transcription factor 3)
- LHX3 (LIM homeobox 3)
- HESX1 (HESX homeobox 1)
- ARNT2 (aryl hydrocarbon receptor nuclear translocator 2)
- RBM28 (RNA binding motif protein 28)
- ZSWIM6 (zinc finger SWIM-type containing 6)
- PROKR2 (prokineticin receptor 2)
- ARID2 (AT-rich interaction domain 2)

Disease: Anterior pituitary hypoplasia
UMLS: C1859775
